Organism: Homo sapiens
Source: Orphanet rare diseases and associated genes

Associated genes (1):
- PRPS1 (phosphoribosyl pyrophosphate synthetase 1): disease-causing germline mutation(s), PMID:20301731

Disease: X-linked Charcot-Marie-Tooth disease type 5
A rare genetic peripheral sensorimotor neuropathy characterized by infancy-to childhood onset of progressive distal muscle weakness and atrophy (first appearing and more prominent in the lower extremities than the upper) which usually manifests with foot drop and gait disturbance, bilateral, profound, prelingual sensorineural hearing loss and progressive optic neuropathy.
Identifier: ORPHA:99014
Parent terms: is a X-linked Charcot-Marie-Tooth disease; is a Disorder of purine metabolism; is a Neurometabolic disease; is a Syndromic hereditary optic neuropathy
